GO0046324 regulation of glucose import
Mus musculus, miEAA, miRWalk GO mature

microRNAs (6):
- mmu-miR-181b-5p
- mmu-miR-340-5p
- mmu-miR-301b-3p
- mmu-miR-425-5p
- mmu-miR-7b-5p
- mmu-miR-17-5p
